# Human cosavirus E VP2

Organism: Homo sapiens
Source: Enrichr library Virus-Host PPI P-HIPSTer 2020
Set type: human proteins that interact, or are predicted to interact, with a virus or viral protein
Resource: http://phipster.org/

Genes (24):
HSPA5, STAT3, VCAM1, YWHAB, YWHAG, CD55, CD8A, LILRB1, YWHAZ, NPM1, CD46, FN1, SRC, GRB2, TERF1, YWHAH, TERF2, YWHAE, STAT1, SFN, YWHAQ, APP, BAG3, ICAM1
